Organism: Homo sapiens
Source: Harmonizome dataset TISSUES Text-mining Tissue Protein Expression Evidence Scores
Set type: tissue
Association: protein-tissue associations from automated text-mining of biomedical literature
Measurement: association by text-mining

Genes (244):
TMA7 PDSS1 VCAN AR WNT10B KRT73 LEF1 KRT27 SRD5A2 KRT15 FGF7 TBX18 FGF5 KRT85 IGF1 DKK1 KRT74 KRT86 SHH DPT WNT3A KRT81 SERPINE2 AIG1 HOXC13
TGFB1 KRT35 CDCA7 KRT75 KRT71 KRT72 KRT32 PALD1 PKNOX2 NOG TGFB2 HSD17B1P1 EFNA3 CBX1 MC1R SYNJ2BP FLG KRT83 IVL VDR CBX2 SOX2 KRT37 WNT5A PAICS
TYRP1 MC4R ESR2 IGFBP2 ASIP BAX FGF10 CD200 BMP4 NES AXIN2 FGF2 ALPG ALPL ALPP NTF4 THBS1 CKAP4 TNC TCHH FGF18 MORF4 SVIL FN1 FGFR2
NCAM1 NOTCH1 ID4 HNF4A CRABP2 WNT7A KRT2 BMP6 SOSTDC1 MIR221 TSEN2 FOXN1 LDLRAD4 ANG A1BG MEIS2 FGF1 EIF2AK1 SPRY1 PRLR LATS1 CDH1 ABCC8 IL1A CD44
IFT88 HOXD4 WNT16 ALX4 JAG1 IGFBP3 HOXB6 COL7A1 NTF3 FGFR1 GP5 HEYL PMF1 ESR1 SPRY4 ID3 CDK18 LORICRIN ALDH1A3 BMAL1 PLEC SCAP BNIP3L STS PSMA7
NGFR AKT1 CD34 TYR NPY1R FZD5 SRD5A1 KLF4 ADORA2B VEGFA LAMA5 IL1B CD4 PROM1 DLL1 GJB3 OSMR DLG3 HOXB13 DIRAS3 FGF6 PCDH1 SPTAN1 ANXA11 ECM1
TWIST2 CRABP1 TNXB TNXA MC5R CSN3 FABP5 ICAM1 CDH3 IKBKG PPP1R14A DNTT H4C9 H4C15 H4C14 H4C12 H4C11 H4C3 H4C2 H4C1 H4C6 H4C8 H4C5 H4C4 AHNAK
FZD3 H4C13 H4C16 IFNA1 A2M LAMB2 WNT3 MIRLET7C TEAD2 ITGB1 CCN2 ALDH1A2 CD274 PMEL NEXN SDC1 MID2 CASP4 FGFR3 VEGFD KRT17 PCNA RBP2 HEY2 RRM2
BRD4 PIAS1 PON2 LAD1 MST1 MEIS1 HOXB7 TP53 USP9X DHRS9 WNT2B ANXA6 SLC30A1 MLANA ADCY10 IRF2 PPARGC1B IL12B B3GAT1 NELFCD KITLG HTN3 UBA52 S100A6 RPTOR
MCM7 COL17A1 CEACAM6 FDPS GP6 ENPP2 IFNB1 HMBS ARHGEF1 MUC4 MPIG6B NOTCH2NLA NOTCH2 CCL22 CD79A GATA2 HLA-E EGFR CCL17

Set: dermal papilla
Any of the conical extensions of the collagen fibers, the capillary blood vessels, and sometimes the nerves of the dermis into corresponding spaces among the downward- or inward-projecting rete ridges on the under surface of the epidermis. On the forehead and ear these are less prominent; on the face, neck, and pubes the relations are reversed and rete pegs extend inward or downward into spaces among a network of dermal ridges. (BRENDA Tissue and Enzyme Source Ontology, BTO_0001858)
